non-progressive predominantly posterior cavitating leukoencephalopathy with peripheral neuropathy
Homo sapiens, GenCC gene-disease validity submissions

Identifier: MONDO:0018576

Genes (1):
- COA8 (cytochrome c oxidase assembly factor 8): supportive (autosomal recessive, Orphanet) PMID:25175347
